# sphingolipid floppase activity

Organism: Gallus gallus
Source: Gene Ontology annotations
Aspect: molecular function
Evidence codes: IEA electronic annotation

Catalysis of the movement of a sphingolipid from the cytosolic to the exoplasmic leaflet of a membrane, using energy from the hydrolysis of ATP.

Genes annotated directly (1):
- ABCA1 (ATP binding cassette subfamily A member 1): enables, IEA

Further genes annotated to more specific terms (2):
ABCB1LA ABCA2

Identifier: GO:0046623
Synonyms: sphingolipid flippase activity; sphingolipid floppase activity (cytosolic to exoplasmic leaflet)
Parent terms: is a sphingolipid intramembrane carrier activity; is a floppase activity
Child terms with annotated genes: ceramide floppase activity (2)
